Organism: Canis lupus familiaris
Source: Gene Ontology annotations
Aspect: biological process
Evidence codes: IEA electronic annotation

Genes annotated directly: involved in, IEA (5):
PIK3C2G RAB29 PI4KA FASN RAB5A

Further genes annotated to more specific terms (34):
- APOE (apolipoprotein E)
- CCL3 (chemokine (C-C motif) ligand 3)
- CCL8 (C-C motif chemokine ligand 8)
- CCNK (cyclin K)
- CCNT1 (cyclin T1)
- CDK9 (cyclin dependent kinase 9)
- CHD1 (chromodomain helicase DNA binding protein 1)
- CSF1R (colony stimulating factor 1 receptor)
- EP300 (E1A binding protein p300)
- FBXL2 (F-box and leucine rich repeat protein 2)
- HDAC1 (histone deacetylase 1)
- HMOX1 (heme oxygenase 1)
- HMOX2 (heme oxygenase 2)
- INPP5K (inositol polyphosphate-5-phosphatase K)
- JUN (Jun proto-oncogene, AP-1 transcription factor subunit)
- LEF1 (lymphoid enhancer binding factor 1)
- LTF (lactotransferrin)
- PC (pyruvate carboxylase)
- POU2F3 (POU class 2 homeobox 3)
- PPP1R15A (protein phosphatase 1 regulatory subunit 15A)
- PRKN (parkin RBR E3 ubiquitin protein ligase)
- PTX3 (pentraxin 3)
- RRP1B (ribosomal RNA processing 1B)
- SMARCB1 (SWI/SNF related, matrix associated, actin dependent regulator of chromatin, subfamily b, member 1)
- SP1 (Sp1 transcription factor)
- STOM (stomatin)
- TAF11 (TATA-box binding protein associated factor 11)
- TBC1D20 (TBC1 domain family member 20)
- TFAP4 (transcription factor AP-4)
- TMEM41B (transmembrane protein 41B)
- ZBED1 (zinc finger BED-type containing 1)
- ZDHHC20 (zinc finger DHHC-type palmitoyltransferase 20)
- ZDHHC9 (zinc finger DHHC-type palmitoyltransferase 9)
- ZNF639 (zinc finger protein 639)

GO term: host-mediated perturbation of viral process
A process in which a host organism alters or subverts a biological process being mediated by a virus with which it is infected.
Identifier: GO:0044788
Synonyms: modulation by host of viral process
Parent terms: is a host-mediated perturbation of symbiont process
Child terms with annotated genes: host-mediated perturbation of viral transcription (18); host-mediated suppression of viral proces (11); host-mediated activation of viral process (19); host-mediated perturbation of viral genome replication (2); host-mediated suppression of viral genome replication (6); host-mediated perturbation of viral RNA genome replication (2)
